Phenotype: auxotrophy (leucine)
Species: Saccharomyces cerevisiae S288C
Database: Saccharomyces Genome Database phenotype annotations
Parent terms: is a auxotrophy

Genes whose perturbation gives this phenotype (8):
- OAC1 (Oac1p): null, classical genetics, leaky PMID:18682385
- LEU1 (3-isopropylmalate dehydratase LEU1): unspecified, classical genetics PMID:17247984
- GRX5 (monothiol glutaredoxin GRX5): null, classical genetics PMID:11950925
- LEU3 (leucine-responsive transcriptional regulator LEU3): null, classical genetics, leaky PMID:3549446
- CPS1 (Gly-Xaa carboxypeptidase): null, classical genetics PMID:2026161
- LEU4 (2-isopropylmalate synthase LEU4): null, classical genetics, grown on non-fermentable carbon source (glycerol or ethanol  PMID:10790691
- MPC2 (mitochondrial pyruvate carrier): null, classical genetics, very slow growth on minimal medium in the absence of leucine PMID:22628558
- LEU2 (3-isopropylmalate dehydrogenase): unspecified, classical genetics PMID:6243628
